# autosomal recessive nonsyndromic hearing loss 18B

Organism: Homo sapiens
Source: GenCC gene-disease validity submissions

Genes (1):
- OTOG (otogelin): moderate (autosomal recessive, Ambry Genetics); strong (autosomal recessive, Labcorp Genetics (formerly Invitae)) PMID:150192 PMID:180004; definitive (autosomal recessive, Laboratory for Molecular Medicine); strong (autosomal recessive, PanelApp Australia) PMID:23122587 PMID:29800624

Identifier: MONDO:0013985
